valine transport (GO:0015829)
Mus musculus, miEAA, GO Annotations indirect mature

microRNAs (13):
mmu-miR-1195, mmu-miR-1199-5p, mmu-miR-136-5p, mmu-miR-19b-3p, mmu-miR-298-5p, mmu-miR-3089-5p, mmu-miR-30e-5p, mmu-miR-363-5p, mmu-miR-425-5p, mmu-miR-694, mmu-miR-706, mmu-miR-709, mmu-miR-876-5p
